mmu-miR-504-3p
Mus musculus, DIANA-TarBase v9

Targets supported by HITS-CLIP (14):
Fat1, Sdc1, Phf21a, 0610030E20Rik, Celf1, Ccnd2, Tubb5, Epha4, Ube2o, Yeats2, Stat2, Ptprc, Tnfrsf12a, Acadm
